2-(3-amino-3-carboxypropyl)histidine synthase activity
Candida dubliniensis CD36, Gene Ontology annotations

Catalysis of the reaction S-adenosyl-L-methionine + L-histidine-[translation elongation factor 2] = S-methyl-5-thioadenosine + 2-[(3S)-3-amino-3-carboxypropyl]-L-histidine-[translation elongation factor 2].

Identifier: GO:0090560
Parent terms: is a transferase activity, transferring alkyl or aryl (other than methyl) groups
Aspect: molecular function
Evidence codes: IEA electronic annotation

Genes annotated directly (3):
- CD36_20280 (2-(3-amino-3-carboxypropyl)histidine synthase): enables, IEA
- CD36_40550 (uncharacterized protein): enables, IEA
- CD36_40740 (uncharacterized protein): enables, IEA
